Organism: Schizosaccharomyces pombe
Source: PomBase single-locus phenotype annotations

Genes whose perturbation gives this phenotype (5):
- cdc10 (DNA-binding transcription factor, MBF transcription factor complex subunit Cdc10): cdc10-129 (amino_acid_mutation, Not assayed or wild type, microscopy) PMID:9679144
- mal3 (microtubule-binding protein Mal3): mal3delta (deletion, microscopy) PMID:24928430; mal3delta (deletion, microscopy) PMID:25254656
- moe1 (translation initiation factor eIF3d): moe1delta (deletion, cell growth assay) PMID:11102508
- tea1 (cell end marker Tea1): tea1+ (wild_type, Overexpression, microscopy) PMID:9200612
- tea2 (kinesin family plus-end directed microtubule motor Tea2): tea2delta (deletion, microscopy) PMID:30602572

Further genes annotated to more specific terms (7):
alp1, alp11, alp31, alp4, alp7, mto1, wat1

Phenotype: short interphase microtubules
A physical cellular phenotype observed in the vegetative growth phase of the life cycle in which cells form cytoplasmic microtubules that are shorter than normal during interphase of the mitotic cell cycle.
Identifier: FYPO:0006103
Synonyms: short cytoplasmic microtubules during interphase of mitotic cell cycle; short cytoplasmic microtubules during mitotic interphase; short interphase cytoplasmic microtubules; short interphase microtubules during vegetative growth
Parent terms: is a short cytoplasmic microtubules; is a abnormal microtubule cytoskeleton morphology during mitotic interphase; is a abnormal interphase microtubules
Child terms with annotated genes: short interphase microtubules present in decreased numbers (5); short interphase microtubules present in increased numbers (3)
